mmu-miR-188-3p
Mus musculus, DIANA-TarBase v9

Targets supported by HITS-CLIP (3):
- G6pdx (glucose-6-phosphate dehydrogenase X-linked)
- Hapstr1 (HUWE1 associated protein modifying stress responses)
- Hsp90ab1 (heat shock protein 90 alpha (cytosolic), class B member 1)
